# ZNF790 (zinc finger protein 790)

Organism: Homo sapiens
Source: ChEA3 tissue library, colon
Content: genes co-expressed with the factor in samples of this tissue

Co-expressed genes (300):
ZNF345, ZNF717, ZNF605, ZC3H6, ZNF141, ZNF736, ZNF701, ZNF611, ZNF813, ZNF573, ZNF415, ZNF615, RP3-449O17.1, ZNF626, SCN1A, TPTEP1, PPP2R2B, RRN3P3, ZNF470, ZNF571, ZNF549, POLR1HASP, ZNF321P, ZNF785, RP11-504P24.3,
ANKRD30BP2, LINC00680, CDKL1, ZNF891, SLC47A1, HERC2P4, ALG14, ZNF529, RP11-381O7.3, RPS11P6, ZNF765, ZNF880, ACYP2, ZFP30, SDCCAG8, SERTAD4BP, ZNF850, AC093642.5, MPPED2, FRRS1L, ZNF396, ZNF649, ZNF808, RP11-407P15.1, INSL6,
ATP6V0D2, BCORP1, RP11-507M3.1, ZNF442, PLEKHM3, RP11-454P7.3, RP1-274L7.4, HMBOX1, DNAJB13, GANC, QTMAN, SMIM8, RP11-15B24.5, RHEX, AK9, ZNF814, HYKK, ZNF675, ZNF383, ZNF154, ZFP82, ZNF480, SCAND2P, RBMS3, PIGB,
UTS2B, ALG11, CARD14, C2orf92, RP11-177B4.1, TTC6, ZNF486, ZNF527, CCDC141, SYT16, CRYZL1, AC005154.7, PHC3, HOOK3, NANOGNB, CHST12, TSGA13, SULT1C5P, RPL23AP87, STON2, ZNF610, HMGN2P46, DRC8, ZNF254, HEATR4,
ZNF718, CCDC144BP, CCDC200, RP11-624J6.2, RP11-354K4.1, AC002429.5, TMEM106A, ZNF93, MBD5, ZNF225, ZNF284, PAAF1, PATE2, CYP17A1, BX004987.1, SHISAL2A, SPEF2, ZNF19, TPH1, TPM3P9, LGALS17A, TMC3, TTC28, IRAK1BP1, BMS1P17,
PRDM5, ZNF583, DNM1P51, CTD-2554C21.2, TCEANC2, ZNF525, USP8, ZNF875, CC2D2B, IFT38, ZNF417, PKD2L2, ZNF568, EFHC1, NPAP1P3, ZNF28, ZNF677, MDS2, XKR4, TIMM23B, RP11-252A24.2, ZC3H12B, CTD-3105H18.18, GOLGA2P11, MAGI2,
ZNF140, CRYBB2P1, FAM47E, PDE11A, PCDHGA8, PRORP, BMS1P1, METTL6, LRRC7, FGGY, FER1L5, FOXP1, CTD-2311M21.2, DET1, GTF2IP7, PGBD4, RP11-480I12.9, RP11-167N24.3, ACSL6, KBTBD12, KIF27, XKR5, SPAAR, C12orf60, ZNF90P1,
GOLGA8R, CFAP221, RP5-859M6.1, TPTE2P2, LLNLF-187D8.1, CCDC180, RGS9, ZNF419, SLFN12L, FAM153B, AAMDC, REV3L, CCDC157, ZNF585A, MTRFR, AC110926.4, ZNF23, SRARP, SRGAP2C, GPR82, AMZ1, SLC25A51, SLC19A4P, HNRNPA1P30, ARHGEF9,
LASP1NB, RYR3, WHAMMP3, APOL4, ZFP14, ZNF268, RP5-1000K24.2, DNM1P46, HMGB1P21, ZKSCAN7, NDUFV3, DNAL1, NEGR1, INO80C, ANKRD20A5P, BNIPL, ARL17B, HOMER2, SETMAR, CYB5R4, ZNF493, TIRAP, CA14, PTPRQ, DNAAF4,
RP11-586D19.1, HNRNPA1P76, NOS2P3, KCTD16, ZNF382, RP11-9J18.1, RP11-52B19.10, CFLAR, NYAP2, PCBD2, SLITRK5, KCNB1, CSPG4P12, GXYLT1P4, TTC23, MAPDA, C12orf76, HINFP, KIF6, ZNF660, SV2B, RP11-820K3.3, ZKSCAN3, PXMP4, CPHL1P,
FAM221A, SSTR2, NPFFR1, RP11-313J2.1, TMEM191C, CCDC27, ZBED5, ZNF716, MITD1, ZNF542P, FLG2, RP11-310N16.1, YAF2, SLC27A5, RP1-34L19.1, LRCH3, IL23R, BEAN1, L3MBTL4, LMNTD1, PRDM14, PIGP, TPTE2P6, ZNF559-ZNF177, SAR1B,
ERICH6, FPGT-TNNI3K, ZNF774, METTL21EP, SLC44A3-AS1, KCNA7, POU5F2, SEMA3D, STX17, STPG2, EPB41L4A, CCR4, ZNF404, SCRG1, SLC36A2, ZIM3, METTL22, COLEC12, RP11-466F5.6, MPLKIP, OLA1P3, CNDP1, ZNF43, FGF13, CCDC90B
